Organism: Homo sapiens
Source: miEAA, miRPathDB GO Biological process mature

microRNAs (4):
hsa-miR-4667-5p, hsa-miR-4700-5p, hsa-miR-516a-3p, hsa-miR-8089

microRNA set: prostatic bud formation
